microRNA set: EFCAB4A
Species: Homo sapiens
Database: miEAA, NPInter mature

microRNAs (14):
- hsa-miR-6893-3p
- hsa-miR-125a-3p
- hsa-miR-6866-3p
- hsa-miR-136-3p
- hsa-miR-133b
- hsa-miR-370-3p
- hsa-miR-188-3p
- hsa-miR-874-3p
- hsa-miR-328-3p
- hsa-miR-125b-5p
- hsa-miR-1306-3p
- hsa-miR-324-3p
- hsa-miR-331-3p
- hsa-miR-4319
